regulation of acute inflammatory response to antigenic stimulus
Canis lupus familiaris, Gene Ontology annotations

Any process that modulates the frequency, rate, or extent of an acute inflammatory response to an antigenic stimulus.

Identifier: GO:0002864
Parent terms: is a regulation of acute inflammatory response; is a regulation of inflammatory response to antigenic stimulus
Regulates: regulates acute inflammatory response to antigenic stimulus
Child terms with annotated genes: negative regulation of acute inflammatory response to antigenic stimulus (1); positive regulation of acute inflammatory response to antigenic stimulus (2); regulation of hypersensitivity (2)
Aspect: biological process
Evidence codes: IEA electronic annotation

Genes annotated directly (1):
- PLA2G2D (phospholipase A2 group IID): involved in, IEA

Further genes annotated to more specific terms (3):
- CCR7 (C-C motif chemokine receptor 7)
- SELENOS (selenoprotein S)
- ZP3 (zona pellucida glycoprotein 3)
